# L-serine ammonia-lyase activity

Organism: Escherichia coli K-12
Source: Gene Ontology annotations
Aspect: molecular function
Evidence codes: IBA biological aspect of ancestor; IDA direct assay; IEA electronic annotation

Catalysis of the reaction: L-serine = pyruvate + NH4+.

Genes annotated directly (4):
- sdaA (L-serine deaminase I): enables, IDA PMID:15155761; IEA; IBA
- sdaB (L-serine deaminase II): enables, IDA PMID:2013569; IEA; IBA
- tdcB (catabolic threonine dehydratase): enables, IDA PMID:4889010; IEA; IBA
- tdcG (L-serine deaminase III): enables, IDA PMID:15498577; IEA; IBA

Identifier: GO:0003941
Synonyms: L-serine deaminase activity; L-serine hydro-lyase (deaminating) activity
Parent terms: is a ammonia-lyase activity
